GO term: regulation of membrane repolarization
Species: Macaca mulatta
Database: Gene Ontology annotations
Description: Any process that modulates the establishment or extent of a membrane potential in the polarizing direction towards the resting potential, usually from positive to negative.
Identifier: GO:0060306
Parent terms: is a regulation of membrane potential; is a regulation of biological process
Regulates: regulates membrane repolarization
Child terms with annotated genes: regulation of membrane repolarization during action potential (3); regulation of cardiac muscle cell membrane repolarization (18)
Aspect: biological process
Evidence codes: IBA biological aspect of ancestor; IEA electronic annotation

Genes annotated directly (1):
- AKAP6 (A-kinase anchoring protein 6): involved in, IBA; IEA

Genes annotated directly: involved in, IEA (10):
- AKAP9 (A-kinase anchoring protein 9)
- CASQ2 (calsequestrin 2)
- KCNE5 (potassium voltage-gated channel subfamily E regulatory subunit 5)
- KCNH2 (potassium voltage-gated channel subfamily H member 2)
- KCNIP2 (potassium voltage-gated channel interacting protein 2)
- KCNJ2 (potassium inwardly rectifying channel subfamily J member 2)
- KCNQ1 (potassium voltage-gated channel subfamily Q member 1)
- MRPS6 (mitochondrial ribosomal protein S6)
- NEDD4L (NEDD4 like E3 ubiquitin protein ligase)
- YWHAE (tyrosine 3-monooxygenase/tryptophan 5-monooxygenase activation protein epsilon)

Further genes annotated to more specific terms (12):
ANK2, CACNA1D, CACNA2D1, CAV3, KCNA5, KCNE3, KCNE4, KCNH6, NPPA, RNF207, SCN4B, SCN5A
